GO term: microtubule binding
Species: Caenorhabditis elegans
Database: Gene Ontology annotations
Description: Binding to a microtubule, a filament composed of tubulin monomers.
Identifier: GO:0008017
Parent terms: is a tubulin binding
Child terms with annotated genes: microtubule plus-end binding (6); microtubule minus-end binding (2)
Aspect: molecular function
Evidence codes: IBA biological aspect of ancestor; IDA direct assay; IEA electronic annotation; ISS sequence or structural similarity; NAS non-traceable author statement

Genes annotated directly (20):
- ift-81 (Intraflagellar transport protein 81 homolog): enables, IDA PMID:35969738
- spas-1 (Spastin homolog): enables, IDA PMID:19619244
- sup-35 (Regulator of microtubule dynamics protein 1): enables, IDA PMID:24214340; IBA
- unc-104 (Kinesin-like protein unc-104): enables, IDA PMID:10220328; IEA; IBA
- zyg-8 (Serine/threonine-protein kinase zyg-8): enables, IDA PMID:11702948; IEA
- knl-1 (Outer kinetochore KNL1 complex subunit knl-1): enables, IDA PMID:20471944; IDA PMID:22331849
- ani-1 (Anillin-like protein 1): enables, IDA PMID:21737681
- dnc-1 (Dynactin subunit 1;Dynein associated protein domain-containing protein): enables, ISS PMID:9778526
- figl-1 (AAA domain-containing protein;Fidgetin-like protein 1;Spastin/Vps4 C-terminal domain-containing protein): enables, IDA PMID:17878235
- ptl-1 (Microtubule-associated protein): enables, IDA PMID:8755720; IDA PMID:8937984; IEA
- ift-74 (Intraflagellar transport protein 74 homolog): enables, IDA PMID:35969738
- clip-1 (CAP-Gly domain-containing linker protein 1 homolog): enables, IDA PMID:26506308
- cls-2 (Protein CLASP-2;TOG domain-containing protein): enables, IBA; ISS PMID:12885567
- spd-1 (Protein regulator of cytokinesis 1): enables, IDA PMID:26088160; IEA; IBA
- ndc-80 (Kinetochore protein ndc-80): enables, ISS
- zen-4 (Kinesin-like protein): enables, IDA PMID:15282614; IEA; IBA; ISS PMID:9693365
- rhgf-1 (Guanine nucleotide exchange factor): enables, IDA PMID:25359212
- him-10 (Kinetochore protein Nuf2 homolog): enables, ISS
- zyg-9 (Zygote defective protein 9): enables, IBA; ISS PMID:9606208
- ska-1 (SKA complex subunit 1): enables, IDA PMID:23085020; IEA; IBA

Genes annotated directly: enables, IBA (26):
apr-1, C16C8.18, C36B1.14, che-12, cls-1, cls-3, drp-1, dyn-1, eat-3, elp-1, F33H2.6, F54A3.2, grdn-1, H13N06.7, K09E2.2, kri-1, lgg-2, maco-1, maph-9, mtcl-1, rmd-1, rmd-2, rmd-3, rmd-6, T19C3.4,
zyg-12

Genes annotated directly: enables, IEA (12):
vab-10, ebp-1, ebp-2, mei-1, gasr-8, M116.5, dyf-11, ebp-3, bmk-1, ptrn-1, spc-1, D2096.11

Genes annotated directly: enables, IEA; IBA (22):
- H03A11.2 (NLPC_P60 domain-containing protein)
- klp-11 (Kinesin-like protein)
- klp-12 (Kinesin-like protein klp-12)
- klp-13 (Kinesin-like protein)
- klp-15 (Kinesin motor domain-containing protein)
- klp-17 (Kinesin motor domain-containing protein)
- klp-18 (Kinesin motor domain-containing protein)
- klp-19 (Kinesin-like protein klp-19)
- klp-20 (Kinesin-like protein klp-20)
- klp-3 (Kinesin-like protein;Kinesin-like protein klp-3)
- klp-4 (Kinesin motor domain-containing protein)
- klp-6 (Kinesin-like protein)
- klp-7 (Kinesin-like protein)
- maph-1.1 (Microtubule-associated protein homolog maph-1.1)
- maph-1.2 (Microtubule-associated protein futsch)
- maph-1.3 (Microtubule-associated protein futsch)
- nud-2 (Protein nud-2)
- osm-3 (Osmotic avoidance abnormal protein 3)
- T08G11.3 (uncharacterized protein)
- unc-116 (Kinesin heavy chain)
- vab-8 (Kinesin-like protein vab-8)
- Y55F3C.17 (Translation initiation factor IF-2)

Complexes and other annotated entities (11):
- Zyg-9/Tac-1 complex: enables, IDA PMID:12956952
- bicd-1-dlc-1-egal-1 microtubule-associated dynein motor complex: enables, NAS PMID:20005871
- Kinesin II motor complex: enables, NAS PMID:20498083
- Ndc80 complex: enables, IDA PMID:17129783
- Central spindlin complex: enables, IDA PMID:11782313
- Chromosomal passenger complex: enables, NAS PMID:12707312
- Kinesin I motor complex, klc-2 variant: enables, NAS PMID:19605495
- lis-1-nud-2 microtubule-associated dynein motor complex: enables, NAS PMID:20005871
- Ska1 complex: enables, IDA PMID:23085020
- Knl-1/Mis12/MIND complex: enables, IDA PMID:17129783
- Kinesin I motor complex, klc-1 variant: enables, NAS PMID:19605495

Further genes annotated to more specific terms (2):
- gip-1 (Gamma tubulin complex component protein N-terminal domain-containing protein;Gamma-tubulin complex component)
- T08D2.8 (TOG domain-containing protein)
